Organism: Homo sapiens
Source: Harmonizome dataset HPO Gene-Disease Associations
Set type: phenotype
Association: gene-phenotype associations by mapping disease genes to disease phenotypes
Measurement: association by data aggregation

Genes (10):
AIMP1, GFM1, L2HGDH, PANK2, PLA2G6, PRNP, PSAP, RAB3GAP2, ST3GAL5, WDR81

Gene list: global brain atrophy
Unlocalized atrophy of the brain with decreased total brain matter volume and increased ventricular size. (Human Phenotype Ontology, HP_0002283)
Link: http://compbio.charite.de/hpoweb/showterm?id=HP:0002283
